Organism: Homo sapiens
Source: CellMarker 2.0
Tissue: Epithelium
Condition: Early-onset colorectal cancer

Marker genes (1):
- MYC (MYC proto-oncogene, bHLH transcription factor): experiment (PMID 32217638)

Cell type: Transient-amplifying(TA) cell, Epithelium, Early-onset colorectal cancer
Papers: Organoid cultures of early-onset colorectal cancers reveal distinct and rare genetic profiles. Gut 2020 (PMID 32217638)
